# endosome membrane

Organism: Schizosaccharomyces pombe
Source: Gene Ontology annotations
Aspect: cellular component
Evidence codes: EXP inferred from experiment; IBA biological aspect of ancestor; IDA direct assay; IEA electronic annotation; ISO sequence orthology; ISS sequence or structural similarity; NAS non-traceable author statement

The lipid bilayer surrounding an endosome.

Genes annotated directly (6):
- emp70 (EMP70 family endosomal transport protein Emp70): is active in, ISO
- pxa1 (PXA domain protein Pxa1): is active in, NAS | located in, IEA
- rav1 (RAVE complex subunit Rav1): is active in, IDA PMID:18441123
- ryh1 (Rab family GTPase Ryh1): located in, EXP PMID:16483310; IEA
- SPOM_SPBC19C7.11 (ClC chloride channel): is active in, IBA | located in, IEA
- ypt3 (Rab11 family GTPase Ypt3): located in, EXP PMID:12181359; EXP PMID:16483310; IEA

Genes annotated directly: located in, IEA (27):
vps32 sst4 did2 end3 snx41 did4 vps51 pib1 atg1801 psd3 atg6 dot2 SPOM_SPBC1709.03 tlg1 atg20 hse1 shd1 vps4 mrl1 vps53 vps54 tlg2 vps20 vps55 pan1
vps25 vps24

Genes annotated directly: located in, ISS; IEA (6):
atg24, dnf1, mvp1, neo1, vps38, vta1

Genes annotated directly: is active in, IBA (9):
- apl5 (AP-3 adaptor complex subunit Apl5)
- cnt5 (centaurin Cnt5)
- cnt6 (centaurin ADOP ribosylation factor GTPase-activating protein)
- fab1 (1-phosphatidylinositol-3-phosphate 5-kinase Fab1)
- SPOM_SPBC887.02 (ClC chloride channel)
- vac14 (phosphatidylinositol synthesis protein)
- vps1301 (lipid transfer protein)
- vps1302 (lipid transfer protein)
- vps5 (retromer complex subunit Vps5)

Further genes annotated to more specific terms (17):
lcb4, cmp7, pep7, sst6, akr1, fsv1, snx3, sec74, SPOM_SPAC23D3.13C, atg15, ypt5, vps60, vps28, aut12, vps68, pep12, vps36

Identifier: GO:0010008
Synonyms: endosomal membrane
Parent terms: is a cytoplasmic vesicle membrane; is a bounding membrane of organelle; part of endosome
Child terms with annotated genes: ESCRT I complex (2); ESCRT II complex (3); ESCRT III complex (7); cytoplasmic side of endosome membrane (1); early endosome membrane (5); late endosome membrane (8); Vps55/Vps68 complex (2)
